HIPK2 (homeodomain interacting protein kinase 2)
Homo sapiens, KEA3, BioGRID 2021 library

Content: binding partners from BioGRID

Interacting proteins (73):
AATF ABL1 ACTBL2 AXIN1 BTRC CBX3 CBX4 CHMP4B CREBBP CTBP2 CUL1 CXCL1 DAXX DCAF4 DCAF7 DVL3 DYRK1A DYRK1B EP300 FBXO3 FBXW7 H2BC21 HIPK2 HNRNPH1 HNRNPL
HSPA1A LZTS2 MAP3K1 MAP3K7 MBP MDM2 MDM4 MECP2 MKNK1 MYB MYBL1 MYBL2 NKX2-1 NLK PARP1 PAX6 PML RANBP9 RGMA RUNX1 SENP1 SENP2 SIAH1 SIAH1P1 SIAH2
SIRT1 SKI SMAD1 SMAD2 SMAD3 SP100 SPOP STUB1 SUMO1 SUMO2 SUMO3 TP53 TP53INP1 TP63 TP73 TRADD TRIM25 UBE2I VIRMA WSB1 XAF1 ZBTB4 ZYX
